# SOX8 (SRY-box transcription factor 8)

Organism: Homo sapiens
Source: ChEA3 tissue library, adipose
Content: genes co-expressed with the factor in samples of this tissue

Co-expressed genes (300):
UTS2R, MYL11, MYBPH, MYMK, RAPSN, PAX7, MYOD1, CACNG1, ACTC1, TNNI1, DOK7, SMPX, MYH3, SCT, CHRNA1, SHD, RPL7P3, CHRND, GREP1, SRL, MEGF10, PRKAG3, TNNT2, TNNC1, KLHL41,
HJV, C6orf15, MYF5, VGLL2, SBK2, ACTN2, SSTR5, FNDC5, DUSP13B, SCN5A, CACNA1S, CAV3, MYO18B, FOLR1, KREMEN2, ARPP21, UNC45B, COX6A2, PRR32, VASH2, HSPB3, SMYD1, TRIM54, ITGB6, CAVIN4,
LCE3A, CEACAM16, PCDH8, OTOF, MYL4, KISS1, CHRNG, ASB5, ADGRA1, FITM1, PITX3, NOTUM, XIRP1, TAS1R1, AGTR2, STAC3, RAB15, FGFR4, CSDC2, PACSIN1, SYNPO2L, POU4F1, HS6ST2, RP11-766F14.2, INS-IGF2,
STYXL2, MYL1, SGCA, CDH15, MYBPC2, FXYD4, TRIM55, ENO3, RP4-614C10.4, RP11-799D4.1, KRT80, CTD-2195M15.1, C1QL4, RP11-134G8.2, TNNT1, SRPK3, MSTN, KCNF1, PPFIA4, HTR3E, CH507-42P11.2, WNT10A, CCDC185, NMRK2, NEU2,
C1orf105, CNPY1, HS3ST5, NGFR, ELAVL2, MMP11, NES, KCNH2, CACNG4, MSGN1, SERPINA11, HES6, ERFE, TTC4P1, RYR1, KLHL40, TACR3, RP11-146F11.4, JPH2, ANKRD1, APOL5, MYF6, MAPK15, ASH2LP1, EFNA2,
IL17B, TEAD4, MEX3A, TTC9, TMSB15A, RCAN1, LZTS1, ARNT2, ADAMTS7P3, CTD-2503O16.1, KCNA10, FTLP15, SSTR4, TPRX1P1, FAM166AP4, SNRPFP2, IGSF23, CHRNB1, RP11-529A4.4, HMGA1P7, AJUBA, COL26A1, SLC7A5, JPT1, ADAM19,
LRRC14B, WNT9A, FOXO6, SCX, NCAM1, GPC2, IL20RA, IGFBPL1, HMGN1P20, PPP2R3B, MROH7-TTC4, FLNC, DES, UNCX, ARSI, CCNA1, RP11-718L23.1, POSTN, CRACD, RP11-241I20.4, BCRP3, HRC, ATXN3L, RP11-365D23.2, ALPL,
NXPH2, CACNB1, TMEM132E, HHIPL2, ANKRD20A18P, INHBE, EN2, SEPTIN7P3, Z83313.1, SH3GL3, ASB2, CDK5R1, PRR35, LRRC4B, AL356806.3, AC079781.5, NUDT10, SPATS2L, MISP, HCN2, MYOZ2, AC005307.3, MYL2, ENAH, PRPS1,
TMEM108, MYOM3, WDR5, SYT8, FOXS1, GNG8, NCS1, SEMA6B, PROB1, SEPTIN5, MYL10, CRMP1, SHROOM3, CRABP1, ENO1P2, SAMD11, KCNIP1, CERS1, GLRA4, GUCA1A, RBM24, DYSF, JPH1, CDC42EP1, L1TD1,
INPPL1, RP11-775L16.1, ZAR1, SH2B2, TAGLN, ACTA1, MYL6B, RELL2, EGLN3, LRRN1, TMEM25, TRIM36, CENPF, LBX1, PTK7, IGSF3, RP11-764I5.1, CKB, ERF, TENM2, RPL21P133, TGFB3, GATAD2A, SKP2, TMEM233,
ZNF668, PDLIM7, ELAVL1, RP11-386M24.5, HS3ST4, AGPAT5, RP11-495P10.9, AC021876.4, KCNK17, TPSG1, CICP11, MTSS2, MEX3D, ACTA2, TUBB6, TCF3, AC009237.17, AC009238.7, CNN1, RP1-8B22.2, FGF21, BCAR1, IER5L, CALR4P, EPHB3,
CYP2W1, CTD-2323K18.3, LINGO2, ARHGAP39, UHRF1, PVR, AC018867.1, RIIAD1, FHL3, ACTG1, SDK2, CTD-2587H24.1, KLF5, RP11-376N17.4, PPP1R14B, RPE65, PDLIM3, DBN1, ERCC2, AC074290.1, NEB, GDF6, POU3F1, NALF2, ADGRB1
